Organism: Homo sapiens
Source: Harmonizome dataset GeneRIF Biological Term Annotations
Set type: biological term
Association: gene-biological term associations from literature-supported statements describing functions of genes
Measurement: association by literature curation

Genes (56):
- A2M (alpha-2-macroglobulin)
- ACE (angiotensin I converting enzyme)
- AK1 (adenylate kinase 1)
- AKR1B1 (aldo-keto reductase family 1 member B)
- ALOX5 (arachidonate 5-lipoxygenase)
- APP (amyloid beta precursor protein)
- AR (androgen receptor)
- BEST1 (bestrophin 1)
- C3 (complement C3)
- C5 (complement C5)
- C5AR1 (complement C5a receptor 1)
- C5AR2 (complement C5a receptor 2)
- CACNA1H (calcium voltage-gated channel subunit alpha1 H)
- CASP2 (caspase 2)
- CFD (complement factor D)
- COL1A1 (collagen type I alpha 1 chain)
- CRYAA (crystallin alpha A)
- CRYBB2 (crystallin beta B2)
- DPYD (dihydropyrimidine dehydrogenase)
- ENTPD2 (ectonucleoside triphosphate diphosphohydrolase 2)
- ERCC5 (ERCC excision repair 5, endonuclease)
- F2 (coagulation factor II, thrombin)
- FABP4 (fatty acid binding protein 4)
- GABRA1 (gamma-aminobutyric acid type A receptor subunit alpha1)
- GDF15 (growth differentiation factor 15)
- GJA1 (gap junction protein alpha 1)
- GRN (granulin precursor)
- GSTO1 (glutathione S-transferase omega 1)
- HBD (hemoglobin subunit delta)
- HDAC8 (histone deacetylase 8)
- IL6R (interleukin 6 receptor)
- ITGB2 (integrin subunit beta 2)
- KRAS (KRas proto-oncogene, GTPase)
- LPL (lipoprotein lipase)
- LRP1 (LDL receptor related protein 1)
- MASP1 (MBL associated serine protease 1)
- MDM2 (MDM2 proto-oncogene)
- MEN1 (menin 1)
- MITF (melanocyte inducing transcription factor)
- NGLY1 (N-glycanase 1)
- NOS3 (nitric oxide synthase 3)
- OPRM1 (opioid receptor mu 1)
- PCMT1 (protein-L-isoaspartate (D-aspartate) O-methyltransferase)
- PLA2G3 (phospholipase A2 group III)
- RNPEP (arginyl aminopeptidase)
- SCGB1A1 (secretoglobin family 1A member 1)
- SERPINA7 (serpin family A member 7)
- TECTA (tectorin alpha)
- TLR3 (toll like receptor 3)
- TLR4 (toll like receptor 4)
- TNFSF10 (TNF superfamily member 10)
- TNKS (tankyrase)
- TNKS2 (tankyrase 2)
- TPP1 (tripeptidyl peptidase 1)
- UGT1A9 (UDP glucuronosyltransferase family 1 member A9)
- VHL (von Hippel-Lindau tumor suppressor)

Gene set: asp
